Organism: Xenopus laevis
Source: Alliance of Genome Resources disease annotations
Evidence codes: IEA electronic annotation

Associated genes (1):
- aspscr1.S: implicated via orthology, IEA based on ASPSCR1 (Hsa)

Disease: alveolar soft part sarcoma
A soft tissue cancer that is a slow growing tumor of an unknown origin that effects children and effects young adults.
Identifier: DOID:4239
Synonyms: adult alveolar soft part sarcoma; ASPS; childhood alveolar soft part sarcoma; pediatric alveolar soft part sarcoma
Parent terms: is a sarcoma; is a skeletal muscle cancer; is a Muscle Tissue Neoplasms
